# PMC2673908__F2

Organism: Homo sapiens
Source: Harmonizome dataset PFOCR Pathway Figure Associations 2024
Set type: pathway
Association: protein-pathway associations extracted from figures in published literature
Measurement: association by literature curation

Unifying model of Wnt signaling with regard to cardiomyogenesis (Pathway Figure Optical Character Recognition, )

Genes (7):
- CTNNB1 (catenin beta 1)
- WNT1 (Wnt family member 1)
- GSK3B (glycogen synthase kinase 3 beta)
- LRP6 (LDL receptor related protein 6)
- LRP5 (LDL receptor related protein 5)
- RHOA (ras homolog family member A)
- WNT11 (Wnt family member 11)

Study: PMC2673908
Link: https://pfocr.wikipathways.org/figures/PMC2673908__F2.html
